Organism: Mus musculus
Source: Gene Ontology annotations
Aspect: biological process
Evidence codes: IBA biological aspect of ancestor; IDA direct assay; IEA electronic annotation; IMP mutant phenotype; ISO sequence orthology; ISS sequence or structural similarity

Genes annotated directly (19):
- Vegfa (vascular endothelial growth factor A): acts upstream of or within, IDA PMID:31698979
- Mmp14 (matrix metallopeptidase 14 (membrane-inserted)): involved in, IEA
- Scarb1 (scavenger receptor class B, member 1): acts upstream of or within, IMP PMID:16339487
- Xbp1 (X-box binding protein 1): involved in, IMP PMID:23529610; ISS; ISO
- Prkx (protein kinase, X-linked): involved in, IMP PMID:21684272; IEA
- Lipa (lipase A, lysosomal acid type): acts upstream of or within, IMP PMID:33357458
- Cd34 (CD34 antigen): involved in, IEA; ISO
- Apoa1 (apolipoprotein A-I): acts upstream of or within, IMP PMID:16339487
- Capsl (calcyphosine-like): acts upstream of or within, IMP PMID:39264149
- Vstm4 (V-set and transmembrane domain containing 4): acts upstream of or within, IMP PMID:31698979
- Zeb2 (zinc finger E-box binding homeobox 2): involved in, ISO
- Pik3cb (phosphatidylinositol-4,5-bisphosphate 3-kinase catalytic subunit beta): acts upstream of or within, IMP PMID:25139353
- Nppb (natriuretic peptide type B): involved in, IDA PMID:33245046
- Tek (TEK receptor tyrosine kinase): involved in, IMP PMID:7958865; IBA
- Bmpr2 (bone morphogenetic protein receptor type 2): involved in, IEA; ISO
- Hmgb1 (high mobility group box 1): involved in, IDA PMID:16365390
- Prok1 (prokineticin 1): involved in, IBA
- Calca (calcitonin/calcitonin-related polypeptide, alpha): involved in, ISO
- Prok2 (prokineticin 2): involved in, ISS (occurs in capillary endothelial cell); IBA; IEA; ISO

Genes annotated directly: involved in, ISS; IEA; ISO (4):
Thap1 Loxl2 Dlg1 Ern1

Further genes annotated to more specific terms (9):
- Epha2 (Eph receptor A2)
- Tgfbr1 (transforming growth factor, beta receptor I)
- Bmper (BMP-binding endothelial regulator)
- Itgb1bp1 (integrin beta 1 binding protein 1)
- Bmp4 (bone morphogenetic protein 4)
- Nrarp (Notch-regulated ankyrin repeat protein)
- Fam222a (family with sequence similarity 222, member A)
- Gabrb3 (GABRB3, gamma-aminobutyric acid type A receptor subunit beta 3)
- Sema5a (sema domain, seven thrombospondin repeats (type 1 and type 1-like), transmembrane domain (TM) and short cytoplasmic domain, (semaphorin) 5A)

GO term: endothelial cell proliferation
The multiplication or reproduction of endothelial cells, resulting in the expansion of a cell population. Endothelial cells are thin flattened cells which line the inside surfaces of body cavities, blood vessels, and lymph vessels, making up the endothelium.
Identifier: GO:0001935
Parent terms: is a epithelial cell proliferation
Child terms with annotated genes: blood vessel endothelial cell proliferation involved in sprouting angiogenesis (6); vascular endothelial cell proliferation (3)
